# chemical compound accumulation: increased (squalene)

Organism: Saccharomyces cerevisiae S288C
Source: Saccharomyces Genome Database phenotype annotations

Genes whose perturbation gives this phenotype (9):
- DGK1 (diacylglycerol kinase): overexpression, classical genetics, ~6-fold increase in squalene levels PMID:32058036
- ERG1 (squalene monooxygenase): repressible, classical genetics PMID:23013491
- ERG7 (lanosterol synthase ERG7): null, classical genetics PMID:23013491
- HEM1 (5-aminolevulinate synthase): null, classical genetics PMID:23013491
- HMG1 (hydroxymethylglutaryl-CoA reductase (NADPH) HMG1): overexpression, classical genetics, accumulation of large quantities of squalene, a sterol precursor PMID:9487712; overexpression, classical genetics, aerobic conditions, overexpression of the catalytic domain increased the synthesis of squalene in both aerobic and semi- PMID:9292983
- MEU1 (S-methyl-5-thioadenosine phosphorylase): null, classical genetics, increased levels of squalene on the null mutant PMID:40375736
- PAH1 (phosphatidate phosphatase PAH1): null, classical genetics, 4-fold increase in squalene levels PMID:32058036
- PDR18 (ATP-binding cassette multidrug transporter PDR18): null, classical genetics, 2-fold accumulation detected in plasma membrane PMID:21831043
- YTA7 (chromatin segregase YTA7): null, classical genetics, 30% increase relative to wildtype PMID:19416104

Parent terms: is a chemical compound accumulation: increased
